EP300 (Homo sapiens): relations recorded in MSigDB transcription factor motif sets

EP300 has its expression controlled by ATF2; CEBPA; CEBPB; ELK1; FOXA1; FOXO4; GTF2A1; GTF2A2; GTF3A; HAND1; HMX1; MAZ; MEIS1; MTF1; MYOD1; NF1; NFIL3; NR3C1; PAX4; POU2F1; RREB1; SP1; SP3; STAT1; STAT5A.
EP300 has its expression controlled by STAT6; TCF3; TP53; YY1.